Disease: Ohdo syndrome
Species: Xenopus tropicalis
Database: Alliance of Genome Resources disease annotations
Description: A syndrome that is characterized by blepharophimosis, ptosis, dental hypoplasia, hearing impairment and intellectual disability.
Identifier: DOID:0060289
Synonyms: Blepharophimosis Syndrome Ohdo Type; mental retardation, congenital heart disease, blepharophimosis, blepharoptosis and hypoplastic teeth; Ohdo Blepharophimosis syndrome; Ohdo-Madokoro-Sonoda syndrome; tetra-amelia, ectodermal dysplasia, and lacrimal duct abnormality
Parent terms: is a ptosis; is a blepharophimosis; is a intellectual disability; is a congenital heart disease; is a ectodermal dysplasia; is a syndrome; is a Ectromelia
Evidence codes: IEA electronic annotation

Associated genes (1):
- med12 (mediator complex subunit 12): implicated via orthology, IEA based on MED12 (Hsa)
